Organism: Mus musculus
Source: miEAA, GO Annotations indirect mature

microRNAs (12):
- mmu-miR-129-5p
- mmu-miR-17-5p
- mmu-miR-207
- mmu-miR-338-5p
- mmu-miR-34b-5p
- mmu-miR-381-3p
- mmu-miR-466f-3p
- mmu-miR-467f
- mmu-miR-5101
- mmu-miR-539-3p
- mmu-miR-582-3p
- mmu-miR-9-5p

microRNA set: negative regulation of glucocorticoid mediated signaling pathway (GO:1900170)
